transgene expression reduced hermaphrodite
Caenorhabditis elegans, WormBase phenotype annotations

Any decrease in the intensity of expression of a gene product produced by exogenous DNA, exclusively in the hermaphrodite, that has been introduced into the organism compared to its expression in control animals.

Identifier: WBPhenotype:0001280
Parent terms: is a transgene expression reduced

Genes whose perturbation gives this phenotype (2):
- hlh-2 (Helix-loop-helix protein hlh-2): (RNAi) WBPaper00033102
- sys-1 (Beta-catenin homolog sys-1): (RNAi) WBPaper00036019
